Organism: Homo sapiens
Source: Enrichr library Human Phenotype Ontology
Set type: genes associated with a phenotype
Resource: http://www.human-phenotype-ontology.org/

Genes (9):
- FTL (ferritin light chain)
- CRYGC (crystallin gamma C)
- GJA8 (gap junction protein alpha 8)
- CRYBB1 (crystallin beta B1)
- WFS1 (wolframin ER transmembrane glycoprotein)
- NHS (NHS actin remodeling regulator)
- HSF4 (heat shock transcription factor 4)
- CRYBB3 (crystallin beta B3)
- VIM (vimentin)

Set: Nuclear cataract (HP:0100018)
